Organism: Canis lupus familiaris
Source: Gene Ontology annotations
Aspect: biological process
Evidence codes: IEA electronic annotation; ISS sequence or structural similarity

Genes annotated directly (4):
- MARF1 (meiosis regulator and mRNA stability factor 1): involved in, IEA
- RBM46 (RNA binding motif protein 46): involved in, IEA
- SYCP2 (synaptonemal complex protein 2): involved in, IEA
- WEE2 (WEE2 oocyte meiosis inhibiting kinase): involved in, IEA; ISS

Further genes annotated to more specific terms (11):
DDB1, DCAF13, MEIOB, PTEN, WASHC5, SPIRE2, NDC80, MEIOC, SPIRE1, DMC1, MEIKIN

GO term: female meiotic nuclear division
A cell cycle process by which the cell nucleus divides as part of a meiotic cell cycle in the female germline.
Identifier: GO:0007143
Parent terms: is a meiotic nuclear division; part of female gamete generation
Child terms with annotated genes: spindle assembly involved in female meiosis (4); female meiosis I (4); female meiosis chromosome segregation (1); polar body extrusion after meiotic divisions (3)
